transcription termination site sequence-specific DNA binding
Bos taurus, Gene Ontology annotations

Binding to a sequence of DNA that promotes termination by RNA polymerase. The transcribed region might be described as a gene, cistron, or operon.

Identifier: GO:0001147
Parent terms: is a transcription cis-regulatory region binding
Aspect: molecular function
Evidence codes: IEA electronic annotation

Genes annotated directly (2):
- SETX (senataxin): enables, IEA
- XRN2 (5'-3' exoribonuclease 2): enables, IEA
